Diabetes Mellitus, Transient Neonatal, 1
Homo sapiens, DisGeNET, curated associations

UMLS: C1832386
Class: Disease or Syndrome

Associated genes (5):
- ZFP57 (ZFP57 zinc finger protein): score 0.72; CTD, GENOMICS_ENGLAND, ORPHANET, UNIPROT; 4 papers
- ABCC8 (ATP binding cassette subfamily C member 8): score 0.55; ORPHANET; 3 papers
- HYMAI (hydatidiform mole associated and imprinted): score 0.52; CTD, ORPHANET; 2 papers
- PLAGL1 (PLAG1 like zinc finger 1): score 0.36; ORPHANET; 2 papers
- KCNJ11 (potassium inwardly rectifying channel subfamily J member 11): score 0.33; ORPHANET; 3 papers
